Organism: Mus musculus
Source: Mouse Genome Informatics, Mammalian Phenotype annotations of single-gene genotypes

Genes whose perturbation gives this phenotype (13):
- Afp (alpha fetoprotein): Afp<tm2Ibmm>/Afp<tm2Ibmm> PMID:12297623; Afp<tm1Ibmm>/Afp<tm1Ibmm> PMID:12297623
- Brca1 (breast cancer 1, early onset): Brca1<tm4Cxd>/Brca1<tm4Cxd> PMID:16943438
- Brip1 (BRCA1 interacting protein C-terminal helicase 1): Brip1<Gt(RRI409)Byg>/Brip1<Gt(RRI409)Byg> PMID:26637282
- Cables1 (CDK5 and Abl enzyme substrate 1): Cables1<tm1Lrz>/Cables1<tm1Lrz> PMID:14729625
- Cdc73 (cell division cycle 73, Paf1/RNA polymerase II complex component): Cdc73<Gt(RRE190)Byg>/Cdc73<+> PMID:28288139
- Cdkn1b (cyclin dependent kinase inhibitor 1B): Cdkn1b<tm1Kin>/Cdkn1b<tm1Kin> PMID:8646779
- Chd2 (chromodomain helicase DNA binding protein 2): Chd2<Gt(RRBO46)Byg>/Chd2<+> PMID:18386809
- Chst10 (carbohydrate sulfotransferase 10): Chst10<tm1Mifu>/Chst10<tm1Mifu> PMID:23269668
- Cyp11b1 (cytochrome P450, family 11, subfamily b, polypeptide 1): Cyp11b1<tm1Chjk>/Cyp11b1<tm1Chjk> PMID:19029289
- Errfi1 (ERBB receptor feedback inhibitor 1): Errfi1<tm1.1Jwj>/Errfi1<tm1.1Jwj> PMID:17987665
- Esr1 (estrogen receptor 1 (alpha)): Esr1<tm1.1Lja>/Esr1<+> PMID:12351685
- Mcm8 (minichromosome maintenance 8 homologous recombination repair factor): Mcm8<tm1.1Geno>/Mcm8<tm1.1Geno> PMID:22771120
- Pten (phosphatase and tensin homolog): Pten<tm1Mak>/Pten<+> PMID:10910075; Pten<tm1Rps>/Pten<+> PMID:9990064; Pten<tm1.1Gle>/Pten<+> PMID:20194734; 2 more

Phenotype: endometrium hyperplasia
increase in the number of normal cells in normal arrangement in the endometrium, typically resulting in increased size
Identifier: MP:0009092
Synonyms: endometrial hyperplasia; hyperplastic endometrium
Parent terms: is a abnormal endometrium morphology
